Transcription factor: THAP5 (THAP domain containing 5)
Species: Homo sapiens
Database: ChEA3 tissue library, endocrine glands
Content: genes co-expressed with the factor in samples of this tissue

Co-expressed genes (300):
LGI1 RP11-484L7.1 ZNG1C DPPA4 PHACTR1 AFMID EXOSC6 RPSAP48 FAM9C TRMT10C ZNF329 AKAP5 RP11-617J18.1 UBE2N PCDHGA10 ZBTB8A SENP5 ZNF461 GMFB LLNLF-187D8.1 NUP155 NPM1P40 SINHCAFP3 AL353898.1 ZNF566
POLB TMEM68 SLC3A1 RO60 EFNA5 WDR12 FANCD2 TUBGCP4 CLDN11 SUN3 HEPACAM SYT14 LANCL3 RP11-38O23.4 FOXD2 HS3ST3B1 RHOH MS4A10 SMN1 LIN52 CARMIL1 AFG2A CNKSR2 AC068044.1 BEND2
AC000367.1 GDPGP1 DIS3L FGF23 RASGEF1B PRRG3 BUB1 NCALD AC074019.2 KCNJ2 AC006509.7 MYADML UBTFL11 OSBPL6 DNAH9 DRAXIN ORC6 NANOG GTSF1 RNF168 ZNF551 HSP90AB2P MLANA TTC39C MARCHF6
CTRC ZNG1E SLC25A48 ARHGEF26 SCIN ZNF121 FADS6 APOOL MOGAT3 LPAR4 SCYL3 SLA2 STMND1 RAB2B GPALPP1 RP11-473P24.2 RP1-34L19.1 RP11-43P5.1 STK31 CA5A ZNF26 ANKRD1 ITGA10 NMD3 ZNF302
STIL ZNF688 B3GAT2 PLEKHA3 SVOP PLD5 RP11-113I24.1 USP8 KLRK1 LGSN KLLN LRRC69 HYCC1 CTC-539A10.7 KCNJ15 QTRT2 HMGN1P14 KNL1 GJD2 CCDC28A-AS1 RP11-680E19.1 BTBD7P1 FZD7 LPIN3 AMMECR1
CSF2RA TTPAL DYDC1 GRM3 DDX4 SEH1L EEF1A1P12 RIT1 ZNF396 TAS2R4 PPM1N EEF1A1P31 RPL12P38 MAFF PDGFA PARD6B GFOD1 RUFY2 H4C15 CTD-2651B20.5 CCDC34 RPL39L PCDHA5 Z97634.3 CTD-2521M24.4
HNF4A BTN3A2 KAT7 CACNA1A TPH1 HYCC2 ARID5B ZNF791 HIF3A RPL23AP15 NEK5 MSI1 RPS23P8 LMOD3 NOG CIMIP2A ME2 RP11-628J14.1 RRN3P3 LRRC34 TCL1B LYPD4 RP11-15G8.1 PRXL2C BUD23
RPAP3 STRN3 CDKL1 RP11-849H4.2 POU5F1 PEAK3 SV2C FCRL2 ARID3A RP11-462B18.1 LEPROTL1 WIPF3 EXOSC9 CDC20B DNMT3A ZNF738 AC098614.2 MIX23 ANKS1B BTBD9 RBFOX3 FUT2BP KCNJ3 FAABTP SLC25A16
RP11-864G5.1 STYX TBX6 GPATCH2 PSMC6 SKP2 UBE2D4 SCGB2A2 STAG3L2 TESMIN ZNF570 ZNF101 DPPA3 GPM6A CYP2C19 METTL2A RP5-994D16.11 RP11-312J18.5 HS3ST1 LCMT2 FGF8 IL5RA CENPH ZC3HAV1 FBXO48
BACH2 MTRNR2L7 VRK3 RP13-93L13.2 RPL12P13 SCN11A PIAS2 MAGEA10 GP2 ZGRF1 REEP1 BUB1B TNFSF13B LAMB4 RP5-928E24.4 APOBEC3D RP11-104D3.2 SPATA4 PDCD4 DAW1 NDC80 TEX11 RAB33B CSTF1 OPA3
LRRC4C PKP2 GPR85 AC073055.2 MAEL OR1AB1P MIR1915HG DDX52 SMAGP PRRT2 ZNF724 DNAJC2 C4orf36 PRKAR2A PLAG1 ESRRB FBXL20 TRIM59 MYOG RP11-290L7.5 ZNF285 NPAP1P2 AC005086.2 C17orf75 MGC2752
TNFRSF9 CD47 SEPTIN12 TMTC3 AURKB LMNTD1 EYA1 RP11-343H5.4 MTATP8P1 HECW1 AC005281.1 FCF1 AC111200.2 HMGN2P17 SLITRK5 NUP35 SLC25A45 ONECUT3 METTL22 SAG LSM11 FAM171B ARHGAP42P5 P2RX3 RP11-286N22.8
